Curated Gene Ontology annotations of one organism
Evidence codes: EXP inferred from experiment

extracellular region (cellular component, GO:0005576)
- rodA (Class I hydrophobin rodA): located in, EXP PMID:19713928; located in, EXP PMID:18093806

Organism: Penicillium camemberti
